Disease: popliteal pterygium syndrome
Species: Xenopus laevis
Database: Alliance of Genome Resources disease annotations
Description: A syndrome characterized by abnormal development of the face, skin and genitals. Clinical expressions of the disease include cleft lip, with or without cleft palate, contractures of the lower extremities, abnormal external genitalia, syndactyly of fingers and/or toes, and a pyramidal skin fold over the hallux nail. It has material basis in mutations in the IRF6 gene on chromosome 1.
Identifier: DOID:0060055
Synonyms: cleft lip-palate, paramedian mucous cysts of the lower lip, popliteal pterygium, digital and genital anomalies; facio-genito-popliteal syndrome; faciogenitopopliteal syndrome; popliteal web syndrome; PPS
Parent terms: is a autosomal dominant disease; is a syndactyly; is a cleft palate; is a Urogenital Abnormalities; is a Lower Extremity Deformities, Congenital; is a Eye Abnormalities; is a cleft lip
Evidence codes: IEA electronic annotation

Associated genes (6):
- chuk.S (component of inhibitor of nuclear factor kappa B kinase complex S homeolog): implicated via orthology, IEA based on CHUK (Hsa)
- irf6.2.L (interferon regulatory factor 6, gene 2 L homeolog): implicated via orthology, IEA based on IRF6 (Hsa)
- irf6.2.S (interferon regulatory factor 6, gene 2 S homeolog): implicated via orthology, IEA based on IRF6 (Hsa)
- irf6.S (interferon regulatory factor 6 S homeolog): implicated via orthology, IEA based on IRF6 (Hsa)
- ripk4.L (receptor interacting serine/threonine kinase 4 L homeolog): implicated via orthology, IEA based on RIPK4 (Hsa)
- ripk4.S (receptor interacting serine/threonine kinase 4 S homeolog): implicated via orthology, IEA based on RIPK4 (Hsa)
